# adenosine deaminase activity

Organism: Xenopus laevis
Source: Gene Ontology annotations
Aspect: molecular function
Evidence codes: IEA electronic annotation; ISS sequence or structural similarity

Catalysis of the reaction: adenosine + H2O = inosine + NH4+.

Genes annotated directly (2):
- ada.S (adenosine deaminase S homeolog): enables, IEA; ISS
- ada2.L (adenosine deaminase 2 L homeolog): enables, IEA; ISS

Genes annotated directly: enables, IEA (6):
ada2.S adad1.L adad2.S adar.S adarb1.L adat1.S

Further genes annotated to more specific terms (1):
adat2.L

Identifier: GO:0004000
Synonyms: adenosine deaminase reaction
Parent terms: is a hydrolase activity, acting on carbon-nitrogen (but not peptide) bonds, in cyclic amidines; is a deaminase activity
Child terms with annotated genes: tRNA-specific adenosine deaminase activity (2)
